cation binding
Rattus norvegicus, Gene Ontology annotations

Binding to a cation, a charged atom or group of atoms with a net positive charge.

Identifier: GO:0043169
Parent terms: is a ion binding
Child terms with annotated genes: AMP binding (20); glycine binding (14); spermidine binding (2); putrescine binding (1); cocaine binding (2); thiamine binding (1); thiamine pyrophosphate binding (8); phosphatidylcholine binding (29); choline binding (6); arginine binding (7); dopamine binding (7); acetylcholine binding (12); metal ion binding (2189); serotonin binding (11); epinephrine binding (7); norepinephrine binding (4); histamine binding (2); pyridoxal binding (2); L-leucine binding (5); serine binding (4); L-tyrosine binding (2); S-adenosyl-L-methionine binding (21)
Aspect: molecular function
Further genes annotated only to more specific terms: 2304
Evidence codes: IDA direct assay; IEA electronic annotation; ISO sequence orthology

Genes annotated directly (2):
- Parn (poly(A)-specific ribonuclease): enables, IEA; ISO
- Rida (reactive intermediate imine deaminase A): enables, IDA PMID:10089464

Genes annotated directly: enables, IEA (17):
- Ilkap (ILK associated serine/threonine phosphatase)
- Ppm1f (protein phosphatase, Mg2+/Mn2+ dependent, 1F)
- LOC103689940 (pancreatic alpha-amylase-like)
- Gbe1 (1,4-alpha-glucan branching enzyme 1)
- Pdp1 (pyruvate dehydrogenase phosphatase catalytic subunit 1)
- Amy1 (amylase alpha 1)
- Ppm1e (protein phosphatase, Mg2+/Mn2+ dependent, 1E)
- LOC120100609 (pancreatic alpha-amylase-like)
- Amy2a3 (amylase 2a3)
- LOC120100610 (pancreatic alpha-amylase-like)
- Ppm1k (protein phosphatase, Mg2+/Mn2+ dependent, 1K)
- Ppm1d (protein phosphatase, Mg2+/Mn2+ dependent, 1D)
- Ppm1g (protein phosphatase, Mg2+/Mn2+ dependent, 1G)
- Ppm1b (protein phosphatase, Mg2+/Mn2+ dependent, 1B)
- Ppm1a (protein phosphatase, Mg2+/Mn2+ dependent, 1A)
- Ppm1l (protein phosphatase, Mg2+/Mn2+ dependent, 1L)
- Pdp2 (pyruvate dehydrogenase phosphatase catalytic subunit 2)
